Organism: Homo sapiens
Source: Harmonizome dataset Klijn et al., Nat. Biotechnol., 2015 Cell Line Gene Expression Profiles
Set type: cell line
Association: gene-cell line associations by differential expression of gene across cell lines
Measurement: gene expression by RNA-seq

High expression (870):
FBXL13, LRRC17, TNFSF4, KATNAL1, MAMDC4, RIC8A, GNA11, FSTL3, NEK7, AJM1, MYH3, UAP1L1, MAN1B1-DT, GPSM1, YY2, FBXW5, DLGAP4, INPP5E, KIF18B, LOC100131691, PODXL, KIFAP3, CHST3, PPP1R12C, SPTAN1,
GADD45B, TLE4, PALM, RAD18, SPDL1, NDOR1, MBOAT7, GJC2, ZDHHC1, IQGAP3, PLSCR3, SH3BP5L, SMPD1, SLC34A3, PLXND1, CFAP157, PPME1, PIGQ, ENG, SLC36A1, COL5A2, ANKRD10-IT1, PCDHB9, THOP1, SSNA1,
RAB11FIP5, LOC100289580, B3GNT9, NIBAN2, TMEM59L, CLN8, AP2A1, ZNF668, TMEM256-PLSCR3, ARHGAP1, BMP1, ZNF628, ANAPC2, LETM2, DBN1, TOR4A, LOC100506518, KIF3C, C2CD3, KIF1C, TBC1D2, ANKRD10, GPR137, MSANTD3, CD276,
KLF2, P2RX5-TAX1BP3, RNF224, FBXW4, MPP7, LINC02901, TBC1D9B, CPPED1, BBS10, SORBS3, SH3GL1, KIF24, ANKRD52, MTSS2, PIP5K1C, CHST14, TUBG2, SPRED3, NGEF, AK1, GPC1, CTXN1, TBC1D10B, ZNF579, RHOBTB1,
FBN1, CRIM1, SYDE1, CIC, TNNT1, TSSC4, CSPG4, SNAPC4, RUFY2, MAN1B1, NPB, S100A3, PEA15, RNF25, GNG13, SPARC, SAC3D1, ADAMTS7, FGF2, NUAK1, ZNF580, LIMS2, COPRS, AS3MT, CORO6,
SH2D4A, NBPF15, SPC24, GASK1B, SLC26A10P, SLC7A5P2, DIP2C, PIEZO1, TUFT1, CD81, CCDC74A, H1-10-AS1, CFAP45, FPGS, SPPL2B, AMIGO2, TAX1BP3, GGN, CATSPER1, NUDT6, IQCE, NLGN2, SLX9, CEMP1, ABL2,
LINC00933, ZDHHC16, CDK18, TBC1D13, MAP3K14, LAT, YJEFN3, ILK, SLC4A3, WNT9A, GPR161, DCBLD1, BORCS7-ASMT, PCDHB14, MIER2, NAGLU, PTTG1IP, RPS6KA2, ZNF497, COL5A1, OXTR, NACAD, TRAM2, DPP7, TGFB1I1,
NELFB, AKIP1, RFLNB, MB21D2, LRP1, USP40, INVS, ERFE, IDUA, ECM1, PXN-AS1, S100A4, PTRH1, SLC39A13, CD99, ACTR1A, ZNF500, UNC13D, HARS1, PCDHB10, DIRAS1, ZNF587, GAL3ST3, RFX2, ZNF446,
UBTD1, ADGRE5, CADM4, STK36, ADAMTSL5, REEP2, HAUS8, DPP9, COL7A1, PLAUR, PSMG3-AS1, MYO1C, TOGARAM2, FEZ2, SERPINE1, ZBTB4, DRC4, CCN2, NPDC1, LOC440028, AMDHD2, HSPB1, TAGLN2, SWI5, LOXL2,
PRECSIT, LBH, RPL26L1, ASB16-AS1, PGM5P2, GTF2F1, ASB1, GALK1, ACOT9, ZBTB45, CD151, COL27A1, BTBD19, RNF166, TNFSF12, SNRPGP15, TPGS1, PDLIM7, AGPAT3, HROB, CEP170, ST6GALNAC6, PARP3, GOLGA2, CLCN4,
B4GALNT1, TLE5, SLC25A22, NAT14, SLC38A12, PNMA1, TRIM47, RHBDF1, RANBP10, SCARF2, TMEM203, SLC46A3, MCOLN1, SCAF1, ENTPD4, PNPLA6, LENG1, SRRM3, UHRF1, MIR23AHG, DPP9-AS1, GLIS2, FBXL2, KIFBP, URAHP,
AQP1, HCN2, SLX4, LOC100287837, HIVEP1, MAP3K7CL, SETD4, TFPT, LOC100507156, GNRH2, NR2C2, TADA3, JPH3, MAP3K14-AS1, ZBTB47, LOC642852, MSANTD3-TMEFF1, UBN1, SGTA, MZF1, TM4SF19, ADAM19, ASB16, MIR4746, MARVELD1,
FGFRL1, TM4SF19-DYNLT2B, SNTA1, POTEJ, HYAL2, RRP1, TPM4, SIRT3, VASN, CLIP3, MEX3D, C16orf95, MYL12A, ADAMTS6, PODNL1, DCAF15, SPG7, TRAPPC10, TEX28, TXNRD2, CENPBD2P, SIPA1L3, TMEM158, ACHE, LOC171391,
REXO1, TUBG1, PLXNB3, RELT, MSTO1, BAD, CAMK1, AP1M1, ENTREP3, GDPD5, LOC100268168, C20orf204, THSD1, LRRFIP2, DTX2P1-UPK3BP1-PMS2P11, MBD3, DPYSL3, NUDCD3, ZNF358, WNT3, A1BG-AS1, MIEF2, CNPY4, CNOT3, CNTROB,
TUBB6, MIR4321, GOLGA1, ANKLE2, SYNE1, CIZ1, PI4KB, MBTPS2, MAPK7, PPP2R3B, LAPTM4A, RASGRP3, HHAT, SPAG5, POTEI, CRAT, TUBB4A, NUMBL, SNHG28, SUPT6H, LRP3, PLD3, IGF2R, CUEDC2, AMH,
A1BG, POGLUT2, ARHGEF10, PLXNA2, LOC283922, LRRC45, ITGA3, MLLT11, LIMK1, TNFRSF12A, BEND7, PHLPP2, CCSER2, TFE3, PDLIM2, WWC2, SCARA3, SF3B4, L1CAM, MAML1, SYT11, ABCA2, ZNF414, P2RX5, TMCC1,
LMNB2, PRPF31, PHLDB1, TSR3, CHTF18, WIZ, GIT1, LRRC8E, MSTO2P, PLXNA3, TBC1D17, ZSWIM4, TUBB3, FBXL19-AS1, ADAT1, NAGK, STX1B, CFAP119, CEP55, MAFK, MAP1S, FZD2, ANKRD26, CAPN15, LOC100128653,
PCID2, SIN3B, TPSG1, MIR22HG, CYBRD1, VPS4A, MEIS2, MAP1A, STOML1, PXN, ITGA5, SLIT2, PRR7, ODAD3, STAM, S100A5, SEMA3C, COG8, TRAF2, DENND2B, METRNL, PALM2AKAP2, IPO9, E2F7, POLH,
LRRC8A, TSEN34, WRAP53, NTAN1, TPM1, SRPK3, SNORA17A, PML, URM1, IKBKG, KIF17, ZNF530, ARHGEF17, TMEM237, DDA1, MTMR9, EPN1, BANP, AAK1, HASPIN, CAVIN1, HGS, CHAF1B, ANO8, FGD1,
PCSK4, MGRN1, OBSL1, AHNAK2, OBSCN, LMNA, TNXB, DONSON, TELO2, MGAT4B, FSTL1, AMOTL2, ANTXR1, ANKRD13A, ZNF865, ANXA6, ERCC6L2, PSMD11, SMPD4, HSF2BP, SFXN3, ACSF3, ATG9A, SBF2-AS1, SLC25A25,
ATOSB, SPEG, DCBLD2, DZIP1L, FAM193B, JOSD2, PLXNA1, FAM50A, RUSC2, LLGL1, FHIP2B, CSTB, TMEM250, SIRT6, DOLK, LOX, LOC100510710, RHBDL1, LMO7, NCOR2, MATCAP1, SF3A2, EMC3-AS1, B4GALNT4, HJURP,
TTC7B, PAQR6, THBS2, BCAR1, MPP3, FLCN, CD99L2, SPACA9, RGS5, PHTF2, JAZF1, DGKQ, MAP1LC3A, TRIM3, GDI1, XRCC1, CERS2, FCSK, DTX2, LOC100288123, NUDT13, MACF1, PIP5K1A, DPH6-DT, MTCL2,
LOC100288152, MPRIP, PBLD, ADGRG2, LATS2, LAMA2, DYSF, GMIP, NDST1, LRFN4, TRPC1, SENP3, OAZ3, LOC399491, PIMREG, ANK1, AP3D1, FLJ37201, RFNG, TGFB2, PRRT2, RABL6, SPDYE1, ZBTB46, STAG3L2,
MAN2A1, INF2, EFEMP2, LRRN4CL, PLXDC1, NCSTN, CFAP410, SHCBP1, PCBP4, CCNF, HSPBP1, LOC100130547, CRLF1, CD2BP2, HABP4, TCTN2, CSNK1G2, STEAP3, FABP3, SQSTM1, SHC1, TMPRSS9, ATP8B3, GALNS, UBQLN1,
CELSR2, COL4A2, METTL22, UNKL, EOLA2, SEC16A, MAPKAP1, TGFB1, KRT80, FAM171A2, PCLO, PLPPR2, SLC38A7, TNK2, ZBTB37, BTBD10, PIANP, EDF1, NRBP1, LRFN3, TSPAN17, C22orf23, RABEP2, GBA1LP, NAV1,
PLCD3, SCRN1, CCDC183-AS1, RASA4B, TCTN1, MICAL2, CYLD, SMAD6, TIMP2, AHNAK, CTSW, ANKRD23, DNAAF5, JPT1, LOC100128130, SACK1G, LENG8, MRC2, DNLZ, SLC39A3, FN3KRP, BCAN, NFIC, ENTR1, LOC100507131,
GJC1, VANGL2, LTC4S, CENPO, FIZ1, TCEA2, VAMP7, PGAM2, PPP6R1, ERAL1, VPS53, COLGALT1, MIR4292, DYNLT4, F8, ITPR3, TMEM132A, WDR62, TMEM63B, STAG3L3, ARHGAP33, FAM89B, BAIAP2, MZT2A, HIC1,
UCKL1-AS1, SLC29A4, NACC2, CDIPT, TMEM86B, WDR55, C17orf75, KCTD11, CEP89, ZSCAN22, PRSS53, SSC5D, ITPRIP, GPR176, CAMKK1, PMS2P9, ALKBH6, PCDHGB7, RUFY1, AKAP10, DCHS1, FADS3, TNFAIP1, ACSBG2, SLC19A1,
PPM1M, SHISA4, NLRP9, TLCD3A, SLC9A3, FAM241B, SMARCAL1, RASD2, CLIP2, ABCA1, AXL, OGG1, GUK1, RASA4, PKD1, HLCS, CMTM3, MAP3K10, SLC5A10, SSBP4, BAG3, MTMR11, HEMK2, LTB4R, SLC35A4,
SCN1B, DUSP14, STX2, MICAL1, ARL8A, ULK1, ACTN4, SCAMP4, DPM2, ZMYND19, DAPK3, TMEM79, EVI5L, HEG1, SYNGR3, NAA38, WTIP, LSM11, MLLT1, FGFR1, HOMER3, ATP8B2, LAMTOR2, CSRNP1, PRELID3A,
GTF2IRD1, ADGRA2, KIAA1549L, SH3GLB2, DDX39A, FBXL18, NES, LTK, ZNF213-AS1, CCDC183, HACD1, PKN1, POLQ, COL6A1, FBRS, PCGF6, SLC26A1, TMEM43, PHPT1, SLF2, NHERF2, BIN1, ACTR1B, CAMSAP2, TGOLN2,
PSMB4, NCLN, SANBR, UBFD1, ASIC3, LAMB2, PKN3, FKBP9, GRIN3B, SMC5-DT, FLII, CERCAM, G6PC3, SPRTN, SUGP2, UBE2S, OSBPL11, PBX3, SLC30A3, C8orf58, NOTCH1, VPS9D1, PLEKHO1, NPLOC4, EGFL7,
MIR3176, TNFRSF10B, NOTCH3, PTPN14, TEDC2, SNX25, AKT3, CRAMP1, PEAR1, NFATC2IP, PKNOX1, COQ4, FANCB, PDXK, PPOX, TSPAN4, LTB4R2, DNM1, GPER1, SPATA33, MYLK-AS1, CDK10, SEMA6C, XPO6, HCG18,
SYNPO, C1QL1, UBL4A, SNPH, MYLK, FURIN, PAXX, CACTIN-AS1, DOHH, RNF40, RABIF, TUBB2A, MCFD2, CCDC9B, CTNS, ZNF837, TCTA, RUNX1, CDK3, CHD3, EMC6, PKIG, SHPK, EXT2, TAS1R3,
TCIRG1, CTSB, MEF2D, MMP25, MAP3K3, ATG12, UHMK1, PWP2, TREX2, SPIN1, EID2B, XYLT2, TTYH3, CITED2, RGMB-AS1, APBB1, PRKAG2, EBF4, EFNB3, TCF19

Low expression (710):
FUBP3, GPR107, ZNF232, STAMBP, ABL1, THOC2, ZSCAN29, CHD7, C12orf57, PPCS, RCHY1, ZNF426, SRP54, ZNF32, ZC3HAV1L, ZNF181, DEPDC5, NEK9, CYP2R1, RBMXL1, NKAP, ATF4, RPL36A-HNRNPH2, ERG28, TRIM62,
FIGNL1, SRSF8, KTN1, HNRNPH2, GTF2B, MMGT1, FBXL22, TLE3, PATZ1, RBMX2, WDR11, DAAM1, SLC37A4, STEEP1, UQCRC2, CNIH1, TMEM216, C10orf95-AS1, MT-TN, ZMYM6, SELENOF, IQCC, RNF139, DCAF11, USO1,
EYA3, SNORD89, TOB2, CDKL1, GAREM1, MIA2, CAMKMT, SH3BP1, LOC100506321, NKRF, GRIP1, PRDM12, TMED5, L2HGDH, NUP54, UPF3B, YARS1, ADM2, SDHAP3, TMX1, HTATSF1, CYP3A7, ZNF718, DAD1, FOXN3-AS1,
ELOA-AS1, CHCHD7, MAX, RPL11, RAPGEF1, NEMF, CELA2B, DNALI1, ANKRD31, CYB5A, PLAG1, SPRY1, GLMN, EIF3L, ADIPOR2, RPS29, OMA1, TMEM182, EFCAB11, XBP1, PPM1A, ALG13, DHRS4L1, CLTRN, EMC2,
MCEE, SNRPD2, UTP14A, EFCAB13, EIF3H, DDIT4, ZFP69, GPBP1L1, ZBTB33, TOMM20L, LOC646999, THAP6, CSPP1, GRAMD1C, SLC25A5, RPL5, LOC100507656, TMCO6, FBXO34, XIAP, LOC100506083, AHR, ENOX2, G3BP2, ANKRD49,
TFRC, NDUFA12, ALKBH1, GNL2, RPS10-NUDT3, LOC100293044, TSPAN6, MGC15705, BCCIP, LOC100507002, PHF6, NKAPD1, ENKD1, RAB2B, FOS, BMS1P20, GUCA1B, ZCCHC17, WDR89, ZNF644, PSMA3, MCTS1, EBAG9, TRMT5, PPP1R3D,
PRR14L, RPL18, YDJC, RPS25, FLJ44635, H1-0, SAV1, ZNF395, FOSB, RPL22, MED6, TXLNA, COX16, TESMIN, PSMA6, TIMM9, SDHD, AIFM1, LOC399815, RSL24D1, UBE2L3, HDAC1, VRK2, MRPL45P2, HK2,
NOA1, FPGT, DDX6, ZNF436, FPGT-TNNI3K, ARG2, TNFSF9, FBXO33, CDKN1B, SDAD1, LOC645405, RTRAF, C10orf95, ELF2, SC5D, KLHL28, LRRC39, DLST, PNRC1, SLIRP, MT-TP, CWF19L2, EAPP, NAALAD2, BLOC1S3,
SLC39A9, GEMIN8P4, C12orf60, FDX1, CTH, ARHGAP5-AS1, TLCD1, CNOT1, HPRT1, LINC01128, LIN52, CHURC1, ZNF75D, SNIP1, TUBE1, FAM76B, ZNF876P, ATF3, GJA9-MYCBP, SCARNA13, TOP1, MT-TS1, IKZF5, TPI1, TCP11L2,
NDUFA9, SLC25A5-AS1, AP5M1, TMEM234, RPGRIP1, DMAC2L, ANKRD17, PUS3, SDHB, NDUFA1, PPIG, NOX1, SMC1B, MYCBP, MIR564, TAF12, OVGP1, LOC728613, PLEKHG4, NOP53, THAP11, KDM7A-DT, WBP11, TOX4, ANP32A,
PPTC7, VCPIP1, AK2, KDM7A, UBE4A, ZBTB25, PHYKPL, CIPC, CRKL, RBBP6, C1GALT1C1, UTP23, CDC42, RPS6KL1, ERMP1, TBC1D8B, COPG2, COPS5, RNASEH2B, MT-TE, ZNF277, RNF32, TRAPPC6B, PRICKLE3, SNW1,
MXI1, MTFR1, RPS6KA1, KLHL31, TMCC3, SNORA40, DHRS4L2, TSLIG1, KYAT3, SESN3, MBIP, DDC, LOC100507217, TEC, ATE1, ACADM, COX7A2, DDI2, OXA1L, RPAP2, NT5DC1, RDH12, ATP5MG, RNF113A, DHRS3,
MORF4L2, EIF3E, PRDX2, CORT, TRNAU1AP, ATP5MJ, SLC12A2, PDIK1L, KIAA0319L, CEP57, UBR2, CNOT6L, TAF1D, ARFGEF1, NBN, SAMD13, FAM87B, SYNJ2BP-COX16, NAMPT, FAM199X, HSPA2, RPL30, SNORD18B, DERL1, LRRC69,
ATXN3, RDH10, STAG2, EIF5, CNOT2, CALML4, DNAH14, RNU2-1, ENDOD1, SNORD1A, RPS8, UTP11, GOLGA5, CHMP4A, MRPL40, GLRX5, ZNF141, CMYA5, MKLN1, LZIC, MTHFS, ZPR1, UQCRB, ERH, FBXO46,
TATDN1, SCFD1, USP15, RPS18, PTP4A1, ASB7, ZBTB44, ZNF326, PCK2, RPL36AL, BRWD3, LRRC20, SLC39A4, SMG1P2, PPA2, PIM2, PMS2CL, MARVELD2, MRPL1, NSMCE4A, TYW1B, MARK3, GMPR2, AGTPBP1, APEX1,
C10orf143, RNU2-2, MRPS15, ZNHIT6, NANOS1, RPS12, C8orf44-SGK3, VEGFA, PRMT6, TYW3, NF2, CDCA7, NAXD, USP3-AS1, OSBP, SLC25A36, ZNF233, UBE3D, HSDL2, PARD6B, FRK, NSUN5, RBIS, PSME2, EI24,
SRSF5, RPL37, SNORD103A, ZNF544, KBTBD3, MKRN1, ZZZ3, SDHAF3, RPL35A, MID1IP1, ACADS, TMED10, RDH11, FGFR1OP2, TMBIM6, CWC15, UBN2, ZFAND1, GMDS, CFAP68, COX6C, VMA22, CHURC1-FNTB, ST7-OT3, MFAP1,
TBC1D22B, SLC25A33, BAG5, FAM217B, ARHGAP5, CENPC, GATC, TMTC4, RAP2C, ALDH6A1, USP8, SDF2L1, RPL39, VPS51, OSTF1, DGCR11, RPF1, GCLC, MRPL51, WEE2-AS1, AASDH, CATSPER2P1, BTBD6, LSMEM1, SIN3A,
CD2AP, LOC100506411, CSTF2, CUL5, STX12, CCNG2, SETD3, ZNF485, ENTPD5, BORCS5, ZFAT-AS1, LOC100506248, TAF8, LPCAT3, IPMK, ORMDL2, SOCS4, BKGD, MBNL3, EIF4B, CHST6, DCAF5, SLC1A5, NFIA, ADAT2,
ISCA2, ST20-MTHFS, ARHGEF19, AASDHPPT, RNF185, MRPL13, TMEM42, ZNF571-AS1, PHACTR4, SAMD10, C1QTNF3, XPNPEP3, SNORA32, PIGH, DDX19B, LRRC28, MCMDC2, QNG1, POLE2, ANKRD46, ZNF302, NAE1, CARD8, AP4S1, NEDD8-MDP1,
TRMT10B, PABPC1, NSUN4, SSBP1, GALK2, ZNF449, DLAT, VTI1B, ARID4A, ASS1, GPX2, CCDC120, LINC00324, NFATC3, NOXRED1, EIF3IP1, LTBR, MT-TW, ZNF600, MRPL20, DNAAF2, ELOA, PREP, TMEM123, PAPOLA,
ADGRV1, POLR2M, TBX6, C1orf174, ZNF165, LOC100130157, RYBP, SRSF4, RLF, MECR, ZNF34, MED28, STOML2, KMT5B, SBNO1, SAMM50, RPL8, CHMP2A, HESX1, CHM, C14orf119, CEP83, SGK3, ABRAXAS2, PGRMC1,
COA7, PROX2, ZNF747, LOC148413, AFMID, RPS10, OSR2, MT-ND6, OARD1, GCHFR, ZNF296, PRPF39, GLA, GRSF1, ATG14, NUDT3, VPS13D, PSMD10, ARRDC3, PRH1, CHEK2, SNORA18, XRCC6, CCNB1IP1, SDR39U1,
TM2D3, MIEF1, GCH1, PRDM2, ZNF780A, SLC9A6, RPL17-C18orf32, AGO3, PEX2, PHC1, RLIG1, NEDD8, UBR5, FBXO9, CTRL, MTF2, ZNF19, APOC1, SRRM1, UQCR10, MBD2, PNRC2, DENND4A, RPL4, ECE2,
MT-TD, WDR20, NMNAT1, PARK7, GCAT, KLF9, MRPS28, RUVBL2, YPEL2, ZCRB1, SPATA6L, SLC35A1, ADCY10P1, MIF-AS1, HSCB, QPCTL, OSGEP, RNF138P1, PTBP3, RPL36A, PARS2, CCNK, SAYSD1, FAM131A, PPA1,
SESN2, FOXN3, RPS4X, MMUT, STPG1, NDUFB1, POLR3B, MSL3B, NAA30, CPSF2, SMUG1, CHKA, COA8, ST7, SATL1, RNF19B, C3orf62, SELENOI, LYPLA1, BCDIN3D-AS1, ACTR6, B3GNT7, PAIP2, RSRC2, USP48,
BTBD8, DCAF13, ZC3H12B, RCN3, MIF, TSLIG2, SNAPC5, PKN2, ESCO1, TIMM8A, ANKS1A, MRPL21, CRYZ, SNORA75, SNX6, ATXN7L1, LOC100129361, TCF20, HHEX, NR2C1, FBXO6, RAB33B, PLIN2, WDR44, MT-TF,
DFFB, NR6A1, DRP2, ZNF280C, FOXJ3, C1orf52, POLR2K, ACAD8, ACO2, COX7B, MAPK1IP1L, PPP4R3A, PTP4A2, LOC654841, PEX11A, NGDN, BCDIN3D, ZNF808, ZNF785, TOMM22, GUCY2C, CYP2D6, RPLP1, MORC2-AS1, KMT2E,
MIR3651, TFR2, ALDH2, STRN3, SCP2, SLC2A5, NDUFA6, RCC1, BCO2, LOC100127974

Set: A172
A immortal human brain-derived cell line cell that has the characteristics: Human cell line derived from glioblastoma. TKG0183(Deposited from Tohoku Univ.). (Cell Line Ontology, CLO_0050637)
